Organism: Mus musculus (genes given as human orthologs)
Source: Harmonizome dataset Allen Brain Atlas Adult Mouse Brain Tissue Gene Expression Profiles
Set type: tissue
Association: gene-tissue associations by differential expression of gene across tissues
Measurement: gene expression by in situ hybridization

High expression (565):
PCCA, APOC4, UGT3A1, DESI2, DNAH8, GRPEL2, IGHMBP2, ZNF580, UNC45B, TEX36, RHBDL2, ADAMTS7, PDCD2L, C15orf40, ILDR1, ST3GAL6, STK33, C5orf46, RNASEH2B, AP1M2, BNC2, WRN, RPS27L, NID1, HP,
ATR, SNTG2, BCHE, ABHD15, SPATA46, PHAF1, SUSD5, ARRDC5, NT5C2, NINJ2, RUMY1, NR2E3, RLIG1, UPK1A, IL33R, SPMIP5, VWF, GIMAP6, GPR15, SLC30A1, KRT79, ALDH1A2, TMEM216, MFNG, SNX4,
PAQR5, PTH2R, GLYAT, NOTCH3, DKK1, MED1, ZPLD1, OR51F2, DPY19L4, OR5I1, ABO, THBS2, NFYC, ACTRT3, GBP6, OR4D5, NFKBIL1, CST8, STMND1, ART1, LPO, SYAP1, TKTL2, SLC13A3, SELENBP1,
AQP8, CCDC182, TTC21B, TNNI2, EDN1, PDE3B, TNFRSF18, VSTM4, ZNF420, IL12RB2, UNC13C, RIPK1, AP1G2, PHEX, KCNK6, EIF3L, GRP, TIFA, NEUROD4, PRMT7, NUP42, BMP2, TMEM240, PFN4, OSER1,
C7, ABCA6, MYL9, MAD2L1BP, DDX4, DYNLT5, ITIH4, SH2D1A, DCAF6, SLC38A11, GJB6, OLFML3, RPP40, IGF2, FAM89A, DCLRE1C, DIAPH3, BFSP1, HEPH, NT5E, IL38, CMTM2, C1orf185, ZNF692, GK5,
ZNF334, TMEM71, FBN1, FCMR, ZFYVE19, SLC22A8, TERF2IP, PIGN, FBXW5, KCTD18, TMEM267, PARP14, WDR38, ACKR5, TSC22D2, AWAT2, BARX1, GRXCR1, MCUR1, PAX5, ITM2A, NAPSA, PLCH1, GPC5, TIRAP,
EFEMP1, UBE4A, ANKRD16, WNT3A, SLC43A1, DPYS, TXK, YWHAZ, MBTD1, TSPO2, PROS1, LY6G6D, UPP1, TRMT10C, RAB11B, PABPC4L, PPAT, DMRT3, PRDM6, MCM5, RENBP, SERPINB7, GMNC, ABCA1, RINT1,
ZNF711, DDR2, SLC6A20, CLIC4, FCGRT, NID2, SMOC1, LRRC19, KIZ, GDPD1, IL18R1, FOXC1, JMY, SYCP1, DLEC1, SOCS4, ZDHHC16, MOS, CENATAC, POP7, ANKIB1, AIRIM, DRD5, KIRREL1, GPR141,
EYA2, C16orf78, MRPL44, RHOH, TMEM150B, SKAP1, INKA1, CIMIP6, NUP160, ANGPTL3, TRIM68, FOXR2, ARSI, FNDC3B, GFOD2, GPR183, CTSF, C1orf56, TNKS, SERPIND1, CLEC4M, ZNF691, NIBAN2, NRL, CYP3A7,
COL1A1, COLEC12, CYB561A3, AZI2, REEP3, CXCR5, HDAC10, COP1, EGFL8, GNG5, VTN, GATA6, ARSK, NEU4, XAF1, SERPINB13, MMP10, HIGD1C, IL24, MBD5, LY6G5C, FOXD1, SLC6A13, LRRC39, OR52I2,
STYK1, UBE2L6, MICALL2, RASIP1, GLI3, BTBD6, RALGDS, ZDHHC3, HIPK4, CEP250, XIAP, CDCA5, CYTH4, RAB20, SUCLG2, SGK2, THOC1, LYG1, COMMD1, PLCXD3, ATP2C2, HES3, TAF3, LRRC14B, NKPD1,
CCDC82, SERPINB12, EVI2A, UTP11, UPK2, CAPRIN2, ERH, KPNA4, KRTCAP3, SEMA3F, RAD9B, DESI1, PRKAG3, NADK2, SBK3, TAAR9, SARS2, CHAT, TRIM36, ERAS, PCDHA6, RC3H1, AIFM1, WDR11, SUPT5H,
SYNGR4, MAP3K13, BST1, RPS14, SDHAF3, DSG4, SH3TC2, TLE6, HPGD, ZFP36, RIPOR3, TREM1, SLC16A12, POU3F2, PRRG4, OR6F1, FAM167B, CCT6B, TRIP11, TMEM82, VAMP5, SASH3, CAVIN4, CCR8, FGF5,
UBXN2A, ABCC1, RAB39A, TTPA, FAM180A, ZNF367, RNF141, IAPP, MMS22L, ZNF174, GCM1, KIF4A, FAT4, HTR2C, TCF7L1, DUOXA2, UBQLN3, COPG1, TIFAB, HEPHL1, SPATA4, ABCC6, DMRT1, MICB, SLAIN2,
WTIP, AHNAK, FBXO47, C1orf52, MEGF6, RBM18, CKMT2, PPA2, PQBP1, CFAP276, ZFYVE26, ZC3H10, SLC27A5, FLI1, NR1H4, TMC5, GLI2, FAM47A, GIGYF2, ACSF3, MMP27, RS1, PGF, CBY1, PASK,
UPK3B, AAMDC, VPS18, LYPD6B, ARMH3, ABCA9, C15orf61, PTF1A, CDH19, C2CD3, OR8H1, CNOT6, TMEM171, FDXACB1, GRAMD2A, HPSE, ADA, CHST6, NRN1L, CENPU, ZC3H7B, SYPL2, LBR, FMR1, NR6A1,
TUBA1B, POFUT4, ANPEP, FBXL9P, ADGRD1, RPL37, WNT6, KLRD1, SMC4, SLC30A8, SMG6, CCDC154, ITGB2, CCN5, UGT1A1, CLDN18, NUDT17, PLD4, NEURL3, VSIG8, ICOS, RBM48, NSMCE2, VSIG2, DENND1C,
TMEM217, ZBTB6, C10orf53, GMDS, PCED1B, SFTPD, PRR9, HAL, PIN4, SLC37A2, ASPN, TRMT44, GJA5, OTUD6A, NXT2, GAMT, STOML3, TNFSF18, MGP, OAS3, SLC16A3, PLAT, BDH2, MGAT4C, CHST14,
TEX56P, CALCRL, ADCY10, PKMYT1, BCL2L15, YEATS2, CDH4, MPV17L2, GFI1, WNK4, AEBP1, GPX5, NXNL2, SF3B4, CTSW, UNC45A, KCTD19, APBA1, GXYLT1, JHY, KCNK15, IHH, IFI16, SMPDL3B, PCGF3,
CLVS2, LRIG3, RCE1, GFPT2, MYF6, RWDD4, PRF1, GPR151, POLE2, LCN2, TMEM232, RAB2B, ITGB7, C8orf76, CFAP119, CYSRT1, RGMB, MAD2L1, FHIP2A, SIMC1, SDR9C7, COXFA4L3, TRNAU1AP, PHLDB1, ZNF282,
PARP10, ZNF567, METTL13, ALOX5AP, STAT5A, SDHAF2, PARP12, LOC102723899, NUDT12, TESPA1, ZFP41, NEK4, UBAP1, BPGM, GRN, NUP88, MUM1, XDH, MEGF10, CRISPLD2, NUP210L, ITGAE, PNPLA3, ADGRA3, LAS1L,
GAL3ST4, ZNF502, SCX, OPA3, DCTD, GOLPH3L, LIPM, CRY1, ENG, RMI1, C2CD4C, ZMAT1, WDSUB1, HLA-DQA1, ZNF778, RPP25, MST1R, OR13D1, PTHLH, EEPD1, OPALIN, SLC22A12, APOA2, NEUROD6, FBXW9,
PRG2, IL1R1, B3GALT4, RUFY1, FBLN1, PIGM, COMTD1, COL4A6, FAAP24, CDX4, CAVIN1, POLQ, ZNF35, OR51D1, CPA2

Low expression (611):
LEMD3, SRL, PARP4, OR1S1, CABLES1, XRRA1, PHOX2A, TM7SF2, TEX261, MNX1, MIER2, FAM170A, TMEM209, UCP2, SMYD1, TMEM204, FREM1, FILIP1, TMEM121, NR2C2AP, LIMD1, ENTPD5, PPP1R2, LOC100130301, C16orf95,
MSH4, GALC, ADGRF2P, DLGAP5, FSD2, PIERCE1, SLC10A1, NCOR1, INHBE, CMPK1, MGAM, MIER3, LMF1, TMEM114, CD72, CFTR, BRIP1, WFDC5, C9orf85, CCDC122, SLC30A4, SIT1, EIF2S1, MFRP, CXCR1,
UTP25, MRPS23, CFAP58, NDUFA7, TMC4, PLSCR4, GCNT1, HOXB1, ZNF208, APOBR, GPHA2, TLX2, MTO1, THNSL2, CHMP2B, TCTN2, RIPK3, GRIK4, TIGD4, PGGT1B, THADA, KRT82, EPS8L1, DMBT1, SPMAP2,
TYSND1, GHRH, SMIM23, S100A13, COMMD2, GNAI3, ARPC2, LRRC46, ADAMTS6, TBX6, CSNK1G3, CCL3L3, RSPH14, TMTC1, CLN6, RAG2, ONECUT2, ZNF408, MXD3, SMG8, ATOH8, VMA22, ARMCX5, DNAJA4, DEPDC7,
DDX3Y, ACTBL2, KLHL32, PIGF, CCDC38, OBSCN, ATG7, P2RY6, PRAP1, GSTM2, PGLYRP3, IL36A, MYCBP, ZBED3, TMEM273, HES1, LIPN, P2RX2, TMEM266, CDC14A, BICC1, PCDH9, FABP3, RETREG1, STX3,
C20orf96, E2F7, ASIC5, FGF16, MRPL50, POLR3E, OSM, CDCA7, APEX2, LRRC73, HPDL, DNAH9, GREB1L, LY6G6C, KRT17, RNF186, HOXB3, SH3PXD2A, NPC1L1, RD3, MATCAP1, BYSL, RIOX2, SMIM5, SEPTIN1,
EBPL, OTULINL, DUSP9, RB1CC1, PCDHB5, ATF6, INS, MRPS25, KRT71, XCL1, AVIL, ARHGAP10, ACVR1C, FAM53C, IFT140, CRYBG2, NOTUM, ALDH1B1, RAVER1, MCM4, RHOC, ENGASE, MOSPD2, PHF21B, RPA2,
HOXA2, HOMER2, ALDH1A3, ALPK2, SLC7A7, EXOC5, LRRD1, RXFP1, ADORA3, DYDC1, RNF38, NSUN6, GPR6, FAM81B, LRRC8D, NRM, HACL1, DNAJB7, STX11, SLC5A9, TXNDC15, RALGPS1, PRSS50, GNS, WDR74,
ELF3, SLC31A1, ZNF799, TBC1D10C, CD300LF, TNFRSF11B, CHRNB1, ATAD2B, CPNE2, MSL2, PCDH8, PILRB, PAICS, TECTA, TEKT4, RABGAP1L, TAS2R41, CYP2U1, CEP20, HDAC4, HDAC9, KRT14, ABHD14A, H2AZ2, ZC2HC1B,
QTGAL, ATF1, CFAP300, STRC, COL20A1, CTBS, PHYKPL, ASTE1, CCDC185, EXTL3, INHBA, IRF8, TIGD3, FAM229B, SLC24A4, B3GALT1, MFSD12, ACVR1, TAS2R7, ARMH1, PCSK5, ZNF175, GIMAP4, ITFG2, PIKFYVE,
XKR5, YES1, RNASEH1, BABAM2, C22orf23, TPH1, BBS5, PAX4, GC, EFHC1, CDC20, HIVEP3, BACE2, PSMG2, IFNE, TONSL, PADI1, USP43, DNAJC3, MOV10L1, TMEM255B, RRAGD, BARX2, PRKAB1, PYROXD2,
DTWD1, WDPCP, AASS, DUSP14, C12orf60, SEBOX, BRME1, IL6, CCDC180, TCFL5, MED13L, CCDC134, TOR2A, MR1, DCAF10, IGSF5, USP16, NOTCH4, GGCX, CIMAP1C, LRRC34, BIRC5, HMBS, B3GAT3, VHL,
VEGFD, CLK2, PCDHGB6, PREX1, RAPGEF6, CSPP1, TUBGCP6, NANOS2, KCTD20, BIN3, PSMD8, HPF1, BCL3, MORN1, MED10, DNAL1, MRPS11, SHPK, LRCH1, THEM4, MBD2, APOM, PPP4R3B, CYP24A1, GSX1,
BOC, ASB14, TRMT61A, PTGS2, FAM117A, NFAM1, KXD1, TRPM5, ARHGAP20, MYRIP, LDLRAD4, FCN1, CXCL2, ANKRD61, LRRC14, BRAP, CFAP299, PAK6, CAPSL, KLHL15, PSEN2, DNHD1, LIN7A, RBBP9, LSM10,
LRRC63, GPRIN2, PLAAT5, SALL3, TPP2, PTGER2, PPIL1, C10orf90, PXYLP1, DRAM1, IHO1, GRHL1, CRYBA2, RLIM, NIT1, EID2B, UTF1, PCDHB1, PGBDF, BIRC3, METTL9, CKAP2L, NMT2, CEP152, DMBX1,
GRM2, VIPR2, MRPL9, PID1, RPS17, TADA2B, PUSL1, SLC22A3, ALKBH1, FOSB, SPACA9, MARCO, SRD5A3, CYB561D2, FRRS1L, GINS1, PRDX6, CEP57L1, CAPN3, GALNT4, AANAT, LENEP, TMPRSS3, NR0B2, C16orf86,
FANK1, GUCY1B1, PPP1R15B, NEUROG2, DHRS9, KPNA7, TMEM186, ALG6, DPH7, TSSK4, SLC22A16, CCR6, FAM169A, SLC35D1, BLVRB, RALGAPB, LIPH, TMPRSS11A, FOXK1, SPATA13, ADAM17, SLC25A31, COL6A6, ZNF444, STK3,
TRMT9B, HM13, PSME3IP1, RASA2, PTPN7, SFTPA1, CDH15, ART5, SLC25A19, ACER1, TAPT1, MATN2, PTPRH, FOXS1, BTNL9, FPGS, HPSE2, GPR61, ASB15, ACBD4, ABHD2, KRT35, ODAPH, DDX11, WASF1,
TBXT, AVPR1A, PRPF18, AICDA, PMEPA1, CENPN, ELF4, TRIM24, CD79B, RBM15, SPECC1L, ZNF511, DUSP4, TMEM183A, APLF, BATF2, SOCS3, PDE8A, KCNMB4, BTG1, REC114, NEURL1B, PRRX1, POC1A, RAC2,
MINDY1, DNAI2, MAOA, SOX18, HSD17B10, PDCD6, RAPSN, RTL5, TMEM54, CPA5, L3HYPDH, MIA2, ZNF689, TNFRSF10A, POT1, LIN52, IPO5, DENND1A, ZFP64, GALNT16, OR4N5, ZNF395, LTC4S, OR9Q1, SLAMF1,
KRTCAP2, TMC3, PHF8, GALNT7, COL5A3, PAK1IP1, MAMSTR, XPNPEP1, CEP95, ALPK3, MYG1, NFIA, CHIT1, C1orf74, ADAMTS15, SPMAP2L, PRG3, PON3, ZFP3, KDM5D, CEPT1, OTOF, PLAUR, SNRPD3, RNF121,
FAM162B, ZNF879, TRAPPC11, PRLHR, FOXJ3, MAP9, TUT4, BTAF1, ANKRD52, CDCA4, KCNG2, STAG2, CIDEB, DCTN4, FASTKD2, ADAMTS1, MACROD2, ALG9, GTSE1, WDR82, AMER3, CASS4, AP1G1, RGS12, SULT1C2,
EDEM1, UBQLN2, DDAH2, SPRTN, ROR1, USP44, BTBD1, WNT7A, GPR62, CD180, PTBP2, EFNA4, TAAR5, SLC1A7, EXOC7, ASF1B, MORN5, MRGPRX3, PAK4, TMED3, PALMD, ZFC3H1, WNT7B, GHRHR, ZNF260,
UXT, FANCI, DNAJB9, SNX31, PLA1A, HSF2, SPATA25, PSORS1C2, PTGER4, MCTS1, HMGXB3, GADD45B, RAB3IP, SHCBP1L, CETN3, KIF20A, TAF6, CTDP1, HYPK, RBM11, GALR2, WBP1, DAZ2, FYB2, CFAP251,
GDPD5, RALGPS2, USP34, TGS1, ASB4, TXNRD3, AKR1B10, C14orf39, PROK2, DNAJC14, POLR2G

Gene list: intermediate stratum of m1Lim
